VMRC-RCW
Homo sapiens, Enrichr library DepMap WG CRISPR Screens Broad CellLines 2019

Set type: genes whose CRISPR knockout reduces the fitness of a cancer cell line
Resource: https://depmap.org/

Genes (337):
GPR68 TMEM147 F11R ATXN7L3 TEKT2 UBE2G2 MACIR DROSHA ADSS2 SIVA1 DDRGK1 STRA13 ARMC5 ESRRA MTG1 EML2-AS1 ZNF133 NTPCR NDUFA5 KIF2C ATP1B3 VPS72 CD1D UMPS ZNF638
GDE1 NUP58 CREBBP VPS39 COP1 COX6B1 KIF27 OBSL1 COMMD8 ATG9A CDC50A NDUFB7 CASC3 S100A11 WDR62 GEMIN2 MYB PDZK1IP1 STAMBP ATG4B CHD8 ZNF174 CARM1 PIP5K1A UPF3A
OGDH BBLN HAPLN2 OR4N2 TYMS SLC1A5 HNRNPA0 NXT1 TMEM127 CPSF7 EIF2AK4 INS CARS2 ADCY3 KLK5 KCNJ14 WBP1L VAC14 SPG21 CD2BP2 NCOA5 DPPA2 NFIB ELOF1 SMPD3
RAB10 PDS5A ATMIN ARHGEF7 ADNP NAA30 PTGER3 FH CBFB DNAJB6 PRPF39 VDAC1 TGFBRAP1 UQCC2 ZC3H11A CAMLG TP53I3 RBX1 PGBD2 GABPB2 PTOV1 IRF2BP2 UXS1 ULBP3 MTA2
PAXIP1 CTDSPL2 FECH GSK3A CRIPT MED27 WDR83OS TUBD1 MEX3A WDR48 ZFAND5 HNRNPUL2 EFR3A MOK SREK1 TRAPPC6A SNRPB2 DDX19B MTRNR2L1 GOT2 SECISBP2 ACSL3 DPY30 BRAT1 NCOA4
GNPNAT1 FOXL2 HEXIM1 UAP1 HJV TRA2A RPL13A VPS45 C2orf69 LYPD2 C8orf33 RBM4 ZNF629 LRRC10B PARD3 FBXL18 PTAR1 MCM10 ESCO2 GPHRA SUDS3 UBE4B CDH26 PARD6B CBLN1
KMT2E GPATCH1 TXNDC17 SNX27 SP2 MON2 KEAP1 PRR19 KMT5A EP300 USP1 CUL7 ZNF281 RHEB ACOT12 PRUNE1 TNFRSF12A GUCA2A TMCO1 ARID2 BLOC1S3 CYRIB RRAGA TAF12 COG6
KIF18B ANKS6 BET1 RBM33 TSC1 OR2A1 FAM161B TUSC2 KIAA1143 ZBTB45 DPM3 DYNC1LI2 CDC25B ITPA GPAT2 TAF6L MINDY1 LIN54 DNAJA1 PAPOLA SAP130 CDK4 REXO2 CALCOCO1 KPNA6
CEP152 KLF7 GLRX3 LSMEM2 BRD2 SOX10 CAND1 YWHAZ KRTAP9-4 MSRB1 OR4D9 ASNS AGAP1 CPAP MED31 RABAC1 LAMTOR1 PCDHA4 VPS8 TRIM49C SLX9 BCCIP SCO1 ZNF24 FANCF
WDTC1 KMT2A TRMT6 TRAF2 NSRP1 CCDC12 GCSH MRM2 POLR1G PRKCZ H2BC18 UBE2T ST13 MAP2K7 LCN10 UCHL5 FBN3 NPM3 CENPP MZF1 TIPRL MCRS1 RBSN PRCC SNAP29
WASHC3 AP1G2 EXOC2 HSPA8 TIMM17A CDC42SE1 PCED1B GAD1 ZBTB7A ZC3H3 OR2T35 MEN1 BRMS1 CEP68 SULT2B1 NFYA METTL23 RPIA EAF1 RAB7A C3orf38 EAPP TRNAU1AP RPUSD3 SCRT1
COMMD10 WDR86 SEC24A FADD PALB2 LIN52 TSC2 SLC38A2 RGPD2 ZC3H13 CEP350 NFKB2 POMP CEP97 PSPC1 RB1CC1 ARHGAP30 COQ5 FOXC2 ZNF658 ACD CLK2 NHERF1 VPS16 TADA1
PUS1 MRPS28 GPI OGA DLST CCDC106 LENG1 CCND3 FRG1 ZFR RHPN1 SLC4A5 ZC3H4 CHST8 TMED10 BSCL2 ARMC6 EGLN2 TMEM97 NCLN SLC4A1AP TLCD3B SLC38A1 TRIM46 CEACAM6
GFPT1 UGCG POLQ GLUL MARCHF9 MPC2 NBPF15 DET1 MYCBP IQCC RELA IL24
